# OVCAR-5 cell

Organism: Homo sapiens
Source: Enrichr library Tissue Protein Expression from ProteomicsDB
Set type: proteins with high abundance in a cell line or tissue by mass spectrometry
Resource: https://www.proteomicsdb.org/

Genes (301):
ABCC3, ABHD15, ADCY3, ADGRF1, ADGRG3, ALDH3A1, ALDH3B1, AMHR2, ANKMY2, ANKRD62, AP1S3, ARHGAP28, ASF1B, ASIC4, ATP11A, ATP11B, ATP9A, AVPR1B, B3GNT3, B4GALT7, BCL2L12, BEX5, BHLHE23, BMP10, C11orf52,
C14orf93, C16orf95, C22orf15, C2orf42, C9orf85, CA7, CALB2, CALHM4, CAPN14, CBX6, CCDC122, CCDC127, CD8A, CDK16, CDS1, CEACAM5, CEACAM6, CENPM, CEP135, CER1, CFAP54, CHAC2, CHPF, CHST4, CLCNKB,
CLDN7, CLDN9, CLIC5, CNGA1, CNNM1, CNNM4, CNTF, CNTLN, CREB5, CST6, CSTL1, CTDSP1, CTDSPL, CTTNBP2NL, CWC22, CYTH2, DAAM1, DCC, DDX24, DGKE, DHRS12, DHRS9, DLX3, DMXL2, DNAAF8,
DNAJB7, DNHD1, DORIP1, DRC11L, EBAG9, EGFL8, EPHB6, ERBB2, EREG, EXPH5, F3, FAM107A, FAM181A, FAM182A, FAM184B, FAM8A1, FAM9B, FANCE, FBXW4, FER1L6-AS1, FGFR3, FRMPD4, FRRS1, FRY, FZD6,
FZD7, GABRA4, GHSR, GINS1, GLIPR1, GMCL2, GPR132, GPR162, GRPEL2, H3-5, HCFC1R1, HKDC1, HOXC13, HRH2, ID2, IFNA2, IL1RAP, IL31RA, IQCH, IQCJ, ITGB6, KCNG1, KIAA0825, KIF18A, KRABD1,
KRT20, KRT23, LCK, LCN1, LCT, LGALS12, LIAT1, LINC01545, LINC02875, LINC03122, LINGO4, LIPM, LPCAT4, LRP10, LRRC1, LRRC38, LRRIQ4, LRTM3, LSR, MARCHF6, MCPH1, MELTF, MERTK, METTL15, MFSD1,
MFSD11, MORF4L2, MPV17L2, MPZL2, MR1, MREG, MRM2, MTFP1, MUC16, MUC4, MUC5AC, MYO19, MYO3A, MYT1, NAA60, NFKBIZ, NIPA1, NLGN4Y, NLRP1, NUDT6, OLIG1, OLIG3, OR14C36, OR2V1, OR4S2,
OXNAD1, P4HTM, PABPC4L, PCDH1, PCDHA8, PCDHGA5, PEG10, PER2, PEX11G, PGAP2, PI4K2B, PIAS1, PIEZO1, PIGG, PIGW, PIK3R5, PKD2, PKHD1, PLD1, PLPP2, PMF1, POP5, PRADC1, PRC1, PRKCG,
PROM2, PROP1, PRR7, PSCA, RAB20, RAET1E, RARRES1, RASGRF1, RASSF1, RIMS3, RND3, RNF148, RPP25, RYR1, SAXO4, SCEL, SDR16C5, SEMA3G, SGPP1, SHLD2, SLC16A5, SLC20A2, SLC29A3, SLC35F2, SLC37A2,
SLC39A1, SLC41A3, SLC45A3, SLC52A2, SLC6A6, SLCO3A1, SLFN13, SNRPB, SNX13, SNX14, SPPL3, SRD5A3, SSPOP, SSX4, ST14, ST6GALNAC3, STOX2, SULF1, SYT15, TAB2, TAF1L, TAS2R38, TBX6, TEX15, TEX47,
TFB1M, TGFB2, TIMM17A, TJP3, TLR4, TLR5, TM2D3, TMBIM1, TMEM151A, TMEM154, TMEM17, TMEM87B, TMPPE, TNF, TNFRSF11A, TRANK1, TREX1, TRIM35, TSPAN1, TSPYL5, TTC9, TWSG1, TXNDC15, UBE2V1, UBIAD1,
USP44, VGLL3, VILL, WDR35, WDR81, WNT3, XDH, XYLT2, ZDHHC13, ZDHHC5, ZFP1, ZNF134, ZNF154, ZNF208, ZNF254, ZNF319, ZNF394, ZNF404, ZNF41, ZNF761, ZNF793, ZNF83, ZNF841, ZNF875, ZSCAN16,
ZSWIM5
